# PROP1 (PROP paired-like homeobox 1)

Organism: Homo sapiens
Source: ChEA3 tissue library, pancreas
Content: genes co-expressed with the factor in samples of this tissue

Co-expressed genes (300):
SPATA31D2P, RP11-114H7.2, HNRNPA3P14, SPATA31D3, MTND2P20, ZKSCAN3, RP11-9J18.1, PPP1R26P2, RP11-402K9.1, RP11-169L17.3, SPATA31B1P, HLA-L, MYCLP2, OR7E94P, GALR1, RP11-692E14.1, IGFL4, ZNF646P1, NPAP1P4, SHISA9, ABCA9, KATNAL2, PCSK5, SLC27A5, CLUHP11,
TEX9, FOXD4L5, AC008072.1, GRIN2B, INO80C, ABCD1P2, OR9G3P, ERVW-1, SPATA31A6, RCVRN, UTS2B, RP5-1000K24.2, NTRK3, SPATA31D5P, HNRNPCL3, POU2AF1, RP11-813B8.1, RP11-1212A22.7, ROPN1, KCNB1, GOLGA8R, SFTPB, KLRD1, CCDC125, AL023806.1,
CTC-490E21.13, TPH2, ABCA6, MYH13, CYB5R4, CPN2, AKR1B15, CYP2G2P, NOS2P3, CYB5R5, GPR26, ZNF670-ZNF695, PRR20A, PRR20B, PRR20D, PRR20E, NEGR1, OR10C1, APOL4, KIAA2012, SPATA31A3, CECR7, CCDC144NL, STK33, ABCC12,
MGAT4C, ABCC11, OR11A1, HELB, SLCO1A2, ZC3H11D, KYNU, RP11-104C4.2, KLF8, TOGARAM2, FGF13, LILRB5, RP11-12A20.6, ZNF562, SLC14A2, RP11-204E4.4, TTC24, TCP10L3, RARRES2P7, CFAP92, SLC22A25, AC136352.1, PRR20C, PRAMEF9, SUN5,
PABPC1P8, LINC00680, SLC2A5, FAM90A2P, ANKRD20A19P, ALG11, RP11-511P7.4, SULT1C5P, DMRTC2, POLR1HASP, TTC34, SPATA31E2P, CHP2, KCNA1, PATE4, ROCK1P1, ZNF519, KCNV1, LECT2, WTIP, SHC4, CYP4A11, SFTA3, PARP15, PCDHA4,
PDZD9, ZAN, BPIFB4, B4GALNT2, ACE3P, RP11-124L9.2, CDH8, TUBB8, FPGT-TNNI3K, HNRNPA1P54, REXO1L6P, KCNK18, GSTM2, LA16C-60G3.8, ZNF200, AC002523.1, MED15P1, GADL1, SLC7A15P, MTRFR, C12orf76, CAPS2, MCF2L2, RP11-455G16.1, GOLGA6L22,
CTCFL, GLDCP1, SMAD2, ORC6, SIGLEC8, DNAH11, VNN3P, RP11-726G1.1, OR4H12P, ANTXRL, GOLGA8G, C4orf50, USP17L2, SPATA31A1, RGR, CMSS1, SLC22A12, ACSM2A, RP5-875O13.6, USP17L15, OR4A21P, MYORG, ZNF705G, MTO1, TTC7B,
ZNF788P, CT476828.21, CT476828.5, DLGAP2, CDK4P1, SPATA31E1, RP11-307A17.2, RDH16, CTD-2535P7.2, RP11-638I8.1, CICP8, EFCAB12, MTCO1P47, FOXN3P1, SLC29A4P2, OLA1P3, RP11-432M8.5, MTCO1P9, C2CD3, IRX6, ACTRT1, NUP210P1, RP11-10O17.1, KCNJ15, PPIP5K2,
NOBOX, C4BPB, C16orf96, IZUMO1R, HTRA4, RPL3L, TMCO5A, RP11-395L14.13, ACSM5P1, ADH4, WDR89, CFAP69, FAM221A, RP5-1063M23.3, RP13-150K15.1, USP6, SMG1P7, ACBD7, CSPG4P12, DNM1P34, CHAT, DYNAP, RPL23AP82, SERPINA13P, USP17L23,
MPP4, SALL4P2, GLIPR1L2, MED9, RP11-536C10.21, KIR3DX1, RP11-548K12.5, MED15P7, CLN5, STAB2, RP11-332P22.2, RP1-274L7.4, RP11-407P18.1, REXO1L1P, AC136616.1, DNM1P51, MOXD2P, H1-4, SUCLG2P4, BX004987.1, GOLGA6L6, DIPK2B, DNAAF4, LMAN1L, LILRB4,
RP11-98J23.1, TCAF2, MAS1L, ZNF470, MRPS5, AZGP1P1, RP11-232A1.2, RP11-12D5.4, SLC6A10P, PES1P1, MS4A6A, BEST3, PATE2, EPS15P1, KCNA2, CCDC122, ACSBG1, XKR4, FAM169BP, WDPCP, ARHGAP22, ANKLE1, RP11-452D2.2, RP11-548K12.4, GOLGA2P11,
KLK3, KRT82, RP11-231I13.2, OR9G2P, OR2J3, TBC1D29P, ACOT11, HERC2P4, FAM166AP6, PLA2G2F, CICP11, C12orf60, RFPL4AP1, OR14C36, AC125634.1, AC008132.13, S100A7A, CACNB4, OR6U2P, FTO, RP11-377H23.1, KLHL33, TPCN2, MUC7, CLUHP8
